Organism: Homo sapiens
Source: DISEASES (Jensen lab), knowledge channel; confidence from 1 to 5

Genes annotated directly: confidence 4, UniProtKB-KW (15):
- EFEMP1 (EGF-like fibulin extracellular matrix protein 1)
- WDR36 (WD repeat domain 36)
- TMCO1 (transmembrane and coiled-coil domains 1)
- LOXL1 (lysyl oxidase like 1)
- MYOC (myocilin)
- RPGRIP1 (RPGR interacting protein 1)
- GPATCH3 (G-patch domain containing 3)
- OPTN (optineurin)
- CYP1B1 (cytochrome P450 family 1 subfamily B member 1)
- TEK (TEK receptor tyrosine kinase)
- ASB10 (ankyrin repeat and SOCS box containing 10)
- COL18A1 (collagen type XVIII alpha 1 chain)
- TBK1 (TANK binding kinase 1)
- NTF4 (neurotrophin 4)
- LTBP2 (latent transforming growth factor beta binding protein 2)

Term: ICD10:H42
